Set: Pancreatic Pseudocyst
Species: Homo sapiens
Database: Harmonizome dataset DisGeNET Gene-Disease Associations
Description: Cyst-like space not lined by epithelium and contained within the pancreas. Pancreatic pseudocysts are often associated with pancreatitis. (Human Phenotype Ontology, HP_0005206)
Link: https://www.disgenet.org/browser/0/1/0/C0030299
Set type: disease
Association: gene-disease associations curated from genetic association studies
Measurement: genetic association by data aggregation from genome-wide association and other genetic association studies

Genes (11):
- ADH1B (alcohol dehydrogenase 1B (class I), beta polypeptide)
- ALB (albumin)
- ALDH2 (aldehyde dehydrogenase 2 family member)
- APCS (amyloid P component, serum)
- CFTR (CF transmembrane conductance regulator)
- CTRC (chymotrypsin C)
- PRSS1 (serine protease 1)
- PRSS2 (serine protease 2)
- PTCH1 (patched 1)
- SH2D1A (SH2 domain containing 1A)
- SPINK1 (serine peptidase inhibitor Kazal type 1)
